# PMC4336237-NIHMS637127-supplement-supp table4.xlsx-All Stages KD 0 05 results-Gene AR

Organism: Homo sapiens
Source: Enrichr library Rummagene transcription factors
Set type: gene sets mined from supplementary tables of open-access papers
Resource: https://rummagene.com/

Genes (184):
ARNT2 ATF3 ATF4 ATF5 ATOH8 BARHL1 BAZ2B BCL11B BCL6 BOLA3 CBX2 CENPB CHD2 CHD7 CIC CREB3 CREM CTNNB1 CUX2 DACH1 DDIT3 DMRTA1 DSP E2F4 EBF4
EGR1 EGR2 EMX2 EN2 EOMES ERF ETV4 ETV5 EZH2 FAM171B FEZF2 FOS FOXG1 FOXM1 FOXN3 FOXO3 FOXP4 GBX2 GLI3 GPATCH8 H1-0 HES5 HEY1 HMGA2 HMGB2
HOPX HOXB2 ID1 ID2 ID3 ID4 IRX3 ISL1 JDP2 JUN KLF10 KLF13 LCOR LGR4 LHX2 LHX5 LIN28B MAF MAX MEIS1 MEIS2 MEIS3 MEIS3P1 MEIS3P2 MGMT
MXI1 MYBL1 MYBL2 MYCN NANOG NANOGP1 NANOGP8 NCOR2 NEUROD4 NEUROG2 NFATC4 NFE2L2 NFIA NFIB NFIL3 NFKB1 NFRKB NPAS3 NR2F1 NR2F2 NR3C1 NR4A1 NR6A1 OLIG2 OTX1
PBRM1 PBX1 PBX2 PBX3 PLAGL1 PLXNA2 PLXNA3 PLXNB2 PLXNB3 PLXND1 POU3F2 PRDM4 RC3H2 RCOR2 RELA REST RFX4 RFX5 RGS6 RPA2 RXRA RXRB SALL1 SALL2 SALL3
SIX3 SIX4 SIX5 SKI SKIDA1 SOX1 SOX11 SOX2 SOX21 SOX8 SREBF1 TBR1 TCF12 TCF25 TCF4 TEAD3 TERF2IP TFAP2A TFAP2B TGIF1 TGIF2 THRA TOX3 TSC22D3 TSHZ1
TTF1 TWIST1 VEZF1 XBP1 YBX3 YY1 ZBTB16 ZBTB20 ZBTB7B ZEB1 ZEB2 ZFHX4 ZFP36 ZFP36L1 ZIC1 ZIC2 ZIC3 ZIC4 ZIC5 ZMAT1 ZNF148 ZNF219 ZNF292 ZNF385B ZNF423
ZNF428 ZNF436 ZNF503 ZNF521 ZNF579 ZNF608 ZNF618 ZNF664 ZSCAN18

Study: PMC4336237
